Organism: Homo sapiens
Source: Probes & Drugs

Targets (17):
- ADRA2A (adrenoceptor alpha 2A): biochemical pActivity 6.31
- ADRA2B (adrenoceptor alpha 2B): biochemical pActivity 6.51
- ADRA2C (adrenoceptor alpha 2C): biochemical pActivity 7.04
- CHRM3 (cholinergic receptor muscarinic 3): biochemical pActivity 5.59
- CHRM5 (cholinergic receptor muscarinic 5): biochemical pActivity 5.76
- CPT2 (carnitine palmitoyltransferase 2): biochemical pActivity 5.87
- DRD2 (dopamine receptor D2): biochemical pActivity 5.48
- HTR1A (5-hydroxytryptamine receptor 1A): biochemical pActivity 6.51
- HTR1B (5-hydroxytryptamine receptor 1B): biochemical pActivity 6.6
- HTR1D (5-hydroxytryptamine receptor 1D): biochemical pActivity 7.14
- HTR1E (5-hydroxytryptamine receptor 1E): biochemical pActivity 6.2
- HTR2A (5-hydroxytryptamine receptor 2A): biochemical pActivity 7.78
- HTR2B (5-hydroxytryptamine receptor 2B): biochemical pActivity 7.6
- HTR2C (5-hydroxytryptamine receptor 2C): biochemical pActivity 6.98
- HTR6 (5-hydroxytryptamine receptor 6): biochemical pActivity 5.53
- HTR7 (5-hydroxytryptamine receptor 7): biochemical pActivity 6.37
- TAAR1 (trace amine associated receptor 1): cellular pActivity 5.19

Compound: PD046585
